GO0043237 laminin 1 binding
Homo sapiens, miEAA, miRWalk GO mature

microRNAs (14):
hsa-miR-330-3p, hsa-miR-1229-3p, hsa-miR-18a-3p, hsa-miR-148b-3p, hsa-miR-29a-3p, hsa-miR-29b-3p, hsa-miR-186-5p, hsa-miR-423-5p, hsa-miR-30a-5p, hsa-miR-335-5p, hsa-miR-106b-5p, hsa-miR-222-3p, hsa-miR-155-5p, hsa-miR-124-3p
